# cellular response to nutrient

Organism: Sus scrofa
Source: Gene Ontology annotations
Aspect: biological process
Evidence codes: IEA electronic annotation

Any process that results in a change in state or activity of a cell (in terms of movement, secretion, enzyme production, gene expression, etc.) as a result of a nutrient stimulus.

Genes annotated directly: involved in, IEA (4):
- RPS6KB1 (ribosomal protein S6 kinase B1)
- PLD1 (phospholipase D1)
- MTOR (mechanistic target of rapamycin kinase)
- PDK2 (pyruvate dehydrogenase kinase 2)

Further genes annotated to more specific terms (15):
- CDON (cell adhesion associated, oncogene regulated)
- FES (FES proto-oncogene, tyrosine kinase)
- GAS6 (growth arrest specific 6)
- KAT2B (lysine acetyltransferase 2B)
- MAT2A (methionine adenosyltransferase 2A)
- METTL1 (methyltransferase 1, tRNA methylguanosine)
- MLXIPL (MLX interacting protein like)
- NCOA1 (nuclear receptor coactivator 1)
- NCOA3 (nuclear receptor coactivator 3)
- OGT (O-linked N-acetylglucosamine (GlcNAc) transferase)
- PIM1 (Pim-1 proto-oncogene, serine/threonine kinase)
- POSTN (periostin)
- SAMTOR (S-adenosylmethionine sensor upstream of mTORC1)
- SFRP1 (secreted frizzled related protein 1)
- VDR (vitamin D receptor)

Identifier: GO:0031670
Parent terms: is a response to nutrient; is a cellular response to nutrient levels; is a cellular response to chemical stimulus
Child terms with annotated genes: carbon catabolite regulation of transcription (4); cellular response to methionine (3); cellular response to vitamin (9)
